Organism: Homo sapiens
Source: Rat Genome Database disease ontology annotations
Evidence codes: ISO sequence orthology

Genes annotated directly (1):
- ACE (angiotensin I converting enzyme): ISO PMID:24583339

Disease: ocular hypotension
Abnormally low intraocular pressure often related to chronic inflammation (uveitis).
Identifier: DOID:790
Synonyms: hypotony of eye; ocular hypotony
Parent terms: is a eye disease
